Therapeutic Target Database, clinical trial target

Drugs by highest clinical status
Phase 3: GED-0301 (inhibitor)
Investigative: ISIS 28466; ISIS 28477; ISIS 28465; ISIS 28472

Function: Functions as an adapter to recruit SMURF2 to the TGF-beta receptor complex. Also acts by recruiting the PPP1R15A-PP1 complex to TGFBR1, which promotes its dephosphorylation. Positively regulates PDPK1 kinase activity by stimulating its dissociation from the 14-3-3 protein YWHAQ which acts as a negative regulator. Antagonist of signaling by TGF-beta (transforming growth factor) type 1 receptor superfamily members; has been shown to inhibit TGF-beta (Transforming growth factor) and activin signaling by associating with their receptors thus preventing SMAD2 access.
Class: mRNA target
Synonyms: hSMAD7 (mRNA); Smad7 (mRNA); SMAD family member 7 (mRNA); SMAD 7 (mRNA); Mothers against decapentaplegic homolog 8 (mRNA); Mothers against decapentaplegic homolog 7 (mRNA); Mothers against DPP homolog 8 (mRNA); Mothers against DPP homolog 7 (mRNA); MADH8 (mRNA); MADH7 (mRNA); MAD homolog 8 (mRNA); MAD homolog 7 (mRNA)
Gene: SMAD7
Target: Smad7 messenger RNA (Smad7 mRNA)
